Organism: Homo sapiens
Source: Human Phenotype Ontology gene annotations

Genes with this phenotype in their diseases (1):
- GDF5 (growth differentiation factor 5): brachydactyly type C (OMIM:113100, frequent)

Phenotype: Triangular shaped proximal phalanx of the 3rd finger
Triangular shaped proximal phalanx of the 3rd (middle) finger. A triangular or so called delta shaped phalanx is a typical result after a bracket epiphysis of the affected phalanx.
Identifier: HP:0009456
Synonyms: Triangular shaped innermost bone of middle finger
Parent terms: is a Abnormality of the proximal phalanx of the 3rd finger; is a Triangular shaped phalanges of the 3rd finger; is a Triangular shaped proximal phalanges of the hand
